Organism: Mus musculus
Source: miEAA, NPInter mature

microRNAs (1):
- mmu-miR-292a-5p

microRNA set: Kif26b
